Organism: Aspergillus nidulans FGSC A4
Source: Gene Ontology annotations
Aspect: molecular function
Evidence codes: IBA biological aspect of ancestor; IEA electronic annotation

Genes annotated directly (1):
- bna4: enables, IBA; IEA

GO term: kynurenine 3-monooxygenase activity
Catalysis of the reaction: L-kynurenine + H+ + NADPH + O2 = 3-hydroxy-L-kynurenine + H2O + NADP+.
Identifier: GO:0004502
Synonyms: kynurenine 3-hydroxylase activity
Parent terms: is a oxidoreductase activity, acting on paired donors, with incorporation or reduction of molecular oxygen, NAD(P)H as one donor, and incorporation of one atom of oxygen
